NCK1
Homo sapiens, miEAA, miRTarBase mature

microRNAs (9):
- hsa-miR-26b-3p
- hsa-miR-3191-5p
- hsa-miR-548a-3p
- hsa-miR-548ar-3p
- hsa-miR-548az-3p
- hsa-miR-548e-3p
- hsa-miR-548f-3p
- hsa-miR-5582-3p
- hsa-miR-942-5p
